# Triciribine CTD 00001109

Organism: Homo sapiens
Source: Enrichr library DSigDB
Set type: genes related to a drug: targets, kinase assay hits, perturbation signatures and literature links
Resource: http://tanlab.ucdenver.edu/DSigDB/DSigDBv1.0/

Genes (11):
- AHR (aryl hydrocarbon receptor)
- AKT1 (AKT serine/threonine kinase 1)
- AKT2 (AKT serine/threonine kinase 2)
- AR (androgen receptor)
- BAX (BCL2 associated X, apoptosis regulator)
- CYP19A1 (cytochrome P450 family 19 subfamily A member 1)
- DRD3 (dopamine receptor D3)
- ESR1 (estrogen receptor 1)
- FSHB (follicle stimulating hormone subunit beta)
- NFE2L2 (NFE2 like bZIP transcription factor 2)
- TDP1 (tyrosyl-DNA phosphodiesterase 1)
